Organism: Homo sapiens
Source: ChEA3 tissue library, retina
Content: genes co-expressed with the factor in samples of this tissue

Co-expressed genes (299):
FNDC5, LRRC55, SVBP, TMEM169, SYT7, ATOH7, BCL7A, RCOR2, NKAIN1, DCX, MACROH2A2, VANGL2, HEY1, MLLT11, PBX2, IGFBPL1, CCNA1, MSANTD3-TMEFF1, SLIT1, GALP, ZFTA, ZSCAN9, ELAVL4, SYT4, TMSB15A,
ZBTB39, ZIC2, ELAVL2, NOVA2, HIC2, TMEM121B, HDAC2, SLC18A2, HMGCR, REM2, BHMT, CD24, DPYSL5, FGFBP3, SIT1, KLF7, CACNG4, GREB1, CPXM1, FGF19, CCDC112, MEX3A, AGPAT4, XPR1, DLL3,
NHLH2, CRABP1, POU4F2, UBTD2, ADAM11, ONECUT2, SESTD1, TUBA1A, NUDT11, STMN2, DCC, INSM1, LDLRAD3, CXCR4, TMSB15B, NPR2, S1PR3, NASP, WDR48, CHD4, TSTD2, HS3ST5, TUBB2B, SLC7A3, ATP6V1B1,
GAP43, FNBP1L, TFAP2D, STMN1, POU6F2, RNF10P1, RBM8A, CCNJ, IGF2BP1, SPSB4, TRIM45, H3-3A, CD200, TRIM24, WASF1, RP11-616K6.1, YPEL1, SAA3P, STMN4, KLHL1, HNRNPA0, TOX, CNTN2, POU2F2, ZNF22,
CTC-278L1.1, PTMA, ATXN7L2, DACH2, ROBO2, PLEKHA8, CDK5R1, SMARCD1, NEK3, TUBB, RNF175, RND2, LRRC10B, MARCKSL1, DACH1, HMGCS1, ATAT1, SEZ6L, KIAA0408, ISLR2, MAPK8, PDE7A, FOXN4, CNIH2, RP11-551L14.8,
LGR5, SCUBE3, HRC, DLX1, SLC38A4, HNRNPA1, GPC2, ZIC5, CAVIN4, SEMA6C, PRRT2, TEKT2, SOX11, RNF38, ISL1, RP11-599J14.2, KLHL14, SHD, SINHCAF, TMEM132E, DYNC1I2, EFNA3, CBX2, SLC16A9, EBF3,
HCN3, SIRT1, KDM1A, TRPC5, TEX26, RIMS3, POLB, CENPV, PTPRO, GAL3ST4, C14orf132, KIF5C, CALM2, ZNF512, PLEKHG1, IRS4, KLHL35, TMEM178A, HCRT, CRMP1, RP11-57G22.1, CNR1, RAB31, NSG1, BTF3L4,
JAKMIP2, DTX4, TRIM71, SYNGAP1, PRSS46P, HNRNPDL, DNMT3B, CHRNA5, TENM3, EFS, FXYD6-FXYD2, FXYD6, MAGED4B, XKR7, CIB4, RP3-403A15.5, CHRNB3, ELAVL3, CORO2A, GPR173, SH2D7, HMGB3, MAGED4, ONECUT3, STOX2,
INSRR, CASP3, CBFA2T3, MSH5-SAPCD1, ZIC3, SLIT2, FYN, TP53I11, P2RX3, CPA1, P2RX2, SOX3, SLC4A8, RP11-96L14.8, SMARCAD1, H2BW2, FSTL4, E2F5, CLEC4F, SHISA6, NAGK, HNRNPA1L2, SMAD9, SDK1, ZNF251,
H1-0, TCEAL7, ZNF738, LPAR2, CACNG6, SMARCE1, PBRM1, ACAT2, GOLGA6L9, SRSF3, MED4, RFPL4B, TEKT1, PGBD1, AP3M1, ZBTB12, RBM17, MPHOSPH10, KCNMB4, RBM4B, DDX39B, PCGF3, MEAF6, FAR2, COL9A1,
SBK1, GAREM2, KHDRBS1, FOXI3, IRX2, ALPK3, CHRNB4, CELF3, TMEFF1, OLIG2, TSPYL4, ZNF195, EBF1, ARK2C, LMNB1, HNRNPK, CUX2, CRACD, ZCCHC18, CLEC4G, GSTA4, PLEKHG4B, RAB2B, MLLT10, TCAF1,
CTD-2224J9.8, TMTC4, IGLV7-46, GAB2, CPAP, RP6-24A23.6, WDR19, MTF2, DNAJB5, AGER, OLFM1, SLC6A2, NAALAD2, KLHL23, DNAI2, CEP41, UPF3A, EZH2, NAA40, ZBTB5, CBLN2, TGFBR1, NALF2, USPL1

Transcription factor: NHLH1 (nescient helix-loop-helix 1)
